# signaling

Organism: Rattus norvegicus
Source: Gene Ontology annotations
Aspect: biological process
Further genes annotated only to more specific terms: 5753
Evidence codes: IBA biological aspect of ancestor; IEA electronic annotation; ISO sequence orthology; ISS sequence or structural similarity

The entirety of a process in which information is transmitted within a biological system. This process begins with an active signal and ends when a cellular response has been triggered.

Genes annotated directly (7):
- Ang (angiogenin): involved in, ISO
- Appl1 (adaptor protein, phosphotyrosine interacting with PH domain and leucine zipper 1): involved in, IBA
- Appl2 (adaptor protein, phosphotyrosine interacting with PH domain and leucine zipper 2): involved in, IBA
- Ccl3 (C-C motif chemokine ligand 3): involved in, ISS; ISO
- Ccr5 (C-C motif chemokine receptor 5): involved in, ISO
- Cdcp1 (CUB domain containing protein 1): acts upstream of or within, ISO
- Tgfb2 (transforming growth factor, beta 2): involved in, ISS; ISO

Genes annotated directly: involved in, IEA (22):
Acvr2a, Acvr2b, Dlgap1, Dlgap2, Dlgap3, Dlgap4, Dlgap5, Efna2, Efna4, Efna5, Fshb, Ghrl, Gpr176, Grm4, Grm6, Grm7, Grm8, Nos1, Pdgfb, Ptchd1, Rab11fip2, Tspan32

Identifier: GO:0023052
Synonyms: biological signaling; signaling process; signalling
Parent terms: is a regulation of biological process
Child terms with annotated genes: signal transduction (5497); cell-cell signaling (672); extracellular matrix-cell signaling (6)
